# Gls

Organism: Mus musculus
Source: miEAA, NPInter mature

microRNAs (18):
- mmu-miR-467b-3p
- mmu-miR-483-3p
- mmu-miR-301a-3p
- mmu-miR-291b-3p
- mmu-miR-742-3p
- mmu-miR-30c-2-3p
- mmu-miR-542-3p
- mmu-miR-377-3p
- mmu-miR-301b-3p
- mmu-miR-200c-3p
- mmu-miR-412-3p
- mmu-miR-1982-3p
- mmu-miR-448-3p
- mmu-miR-463-3p
- mmu-miR-302a-3p
- mmu-miR-342-3p
- mmu-miR-21a-3p
- mmu-miR-1983
